# SAMHD1-related type 1 interferonopathy

Organism: Homo sapiens
Source: GenCC gene-disease validity submissions

Genes (1):
- SAMHD1 (SAM and HD domain containing deoxynucleoside triphosphate triphosphohydrolase 1): definitive (autosomal recessive, ClinGen) PMID:19525956 PMID:20358604

Identifier: MONDO:0700260
